Organism: Mus musculus
Source: Mouse Genome Informatics, Mammalian Phenotype annotations of single-gene genotypes

Genes whose perturbation gives this phenotype (1):
- Melk (maternal embryonic leucine zipper kinase): Melk<tm1.1Flev>/Melk<tm1.1Flev> PMID:25194022

Further genes annotated to more specific terms (2):
Spink1, Sycn

Phenotype: abnormal pancreas regeneration
anomaly in the renewal, repair, and/or regrowth of pancreatic tissue following injury or disease
Identifier: MP:0005518
Synonyms: abnormal pancreatic regeneration
Parent terms: is a abnormal pancreas physiology
Child terms with annotated genes: impaired pancreas regeneration (1); delayed pancreas regeneration (1)
